GO term: fatty-acyl-CoA synthase activity
Species: Homo sapiens
Database: Gene Ontology annotations
Description: Catalysis of the reaction: acetyl-CoA + n malonyl-CoA + 2n NADH + 2n NADPH + 4n H+ = a long-chain acyl-CoA + n CoA + n CO2 + 2n NAD+ + 2n NADP+.
Identifier: GO:0004321
Synonyms: fatty acyl CoA synthase activity
Parent terms: is a acyltransferase activity, transferring groups other than amino-acyl groups
Aspect: molecular function
Evidence codes: IBA biological aspect of ancestor

Genes annotated directly: enables, IBA (7):
ACSM4 ACSM2A ACSM3 ACSM2B ACSM6 ACSM1 ACSM5
